Organism: Sus scrofa
Source: Gene Ontology annotations
Aspect: biological process
Evidence codes: IEA electronic annotation

Genes annotated directly (2):
- DAB2IP (DAB2 interacting protein): involved in, IEA
- FOXO4 (forkhead box O4): involved in, IEA

GO term: negative regulation of G0 to G1 transition
A cell cycle process that stops, prevents, or reduces the rate or extent of the transition from the G0 quiescent state to the G1 phase.
Identifier: GO:0070317
Synonyms: maintenance of cell cycle quiescence; maintenance of cell quiescence; maintenance of G0 arrest; maintenance of G0 phase
Parent terms: is a negative regulation of cell cycle process; is a regulation of G0 to G1 transition
Regulates: negatively regulates G0 to G1 transition
